negative regulation of insulin secretion
Homo sapiens, Harmonizome dataset GO Biological Process Annotations 2025

Any process that stops, prevents, or reduces the frequency, rate or extent of the regulated release of insulin. (Gene Ontology, GO_0046676)

Link: http://amigo.geneontology.org/amigo/term/GO:0046676
Set type: biological process
Association: gene-biological process associations from curated gene annotations
Measurement: association by literature curation

Genes (19):
- ADRA2A (adrenoceptor alpha 2A)
- ADRA2C (adrenoceptor alpha 2C)
- BMP8A (bone morphogenetic protein 8a)
- CCN3 (cellular communication network factor 3)
- CHGA (chromogranin A)
- FAM3D (FAM3 metabolism regulating signaling molecule D)
- FOXO1 (forkhead box O1)
- INHBB (inhibin subunit beta B)
- IRS1 (insulin receptor substrate 1)
- KCNB1 (potassium voltage-gated channel subfamily B member 1)
- KCNJ11 (potassium inwardly rectifying channel subfamily J member 11)
- KLF7 (KLF transcription factor 7)
- MIDN (midnolin)
- PIM3 (Pim-3 proto-oncogene, serine/threonine kinase)
- PRKN (parkin RBR E3 ubiquitin protein ligase)
- PSMD9 (proteasome 26S subunit, non-ATPase 9)
- REST (RE1 silencing transcription factor)
- SFRP1 (secreted frizzled related protein 1)
- SIRT4 (sirtuin 4)
